CRIPT
Homo sapiens, Harmonizome dataset Pathway Commons Protein-Protein Interactions

cysteine-rich PDZ-binding protein. This gene encodes a protein that binds to the PDZ3 peptide recognition domain. The encoded protein may modulates protein interactions with the cytoskeleton. A mutation in this gene resulted in short stature with microcephaly and distinctive facies. [provided by RefSeq, Jun 2014] (NCBI Entrez Gene Database, 9419)

Link: http://www.ncbi.nlm.nih.gov/gene/9419
Set type: interacting protein
Association: protein-protein associations from low-throughput or high-throughput protein-protein interaction data
Measurement: association by data aggregation

Genes (13):
- DLG1 (discs large MAGUK scaffold protein 1)
- DLG2 (discs large MAGUK scaffold protein 2)
- DLG3 (discs large MAGUK scaffold protein 3)
- DLG4 (discs large MAGUK scaffold protein 4)
- ELAVL1 (ELAV like RNA binding protein 1)
- HNF4A (hepatocyte nuclear factor 4 alpha)
- MAX (MYC associated transcriptional regulator X)
- NRF1 (nuclear respiratory factor 1)
- PATJ (PATJ crumbs cell polarity complex component)
- TAF1 (TATA-box binding protein associated factor 1)
- TUBB (tubulin beta class I)
- UBC (ubiquitin C)
- UBQLN4 (ubiquilin 4)
